Gene list: GOMF_PALMITOYL_HYDROLASE_ACTIVITY
Species: Homo sapiens
Database: MSigDB 2026.2.Hs, GO molecular function
Description: palmitoyl hydrolase activity
Exact source: GO:0098599

Members (15):
ABHD10, ABHD12, ABHD13, ABHD17A, ABHD17B, ABHD17C, CLN5, CPT1C, DESI1, DESI2, LYPLA1, LYPLA2, LYPLAL1, PPT1, PPT2
